placenta development
Homo sapiens, Harmonizome dataset GO Biological Process Annotations 2015

The process whose specific outcome is the progression of the placenta over time, from its formation to the mature structure. The placenta is an organ of metabolic interchange between fetus and mother, partly of embryonic origin and partly of maternal origin. (Gene Ontology, GO_0001890)

Link: http://amigo.geneontology.org/amigo/term/GO:0001890
Set type: biological process

Genes (34):
- PBRM1 (polybromo 1)
- BIRC2 (baculoviral IAP repeat containing 2)
- HSD17B2 (hydroxysteroid 17-beta dehydrogenase 2)
- ASCL2 (achaete-scute family bHLH transcription factor 2)
- MAP3K4 (mitogen-activated protein kinase kinase kinase 4)
- NODAL (nodal growth differentiation factor)
- VWF (von Willebrand factor)
- E2F7 (E2F transcription factor 7)
- RTCB (RNA 2',3'-cyclic phosphate and 5'-OH ligase)
- CCNF (cyclin F)
- MET (MET proto-oncogene, receptor tyrosine kinase)
- NDP (norrin cystine knot growth factor NDP)
- LEP (leptin)
- LHX4 (LIM homeobox 4)
- E2F8 (E2F transcription factor 8)
- ANG (angiogenin)
- DLX3 (distal-less homeobox 3)
- PHLDA2 (pleckstrin homology like domain family A member 2)
- CITED1 (Cbp/p300 interacting transactivator with ED-rich tail 1)
- SOD1 (superoxide dismutase 1)
- MC2R (melanocortin 2 receptor)
- GJB3 (gap junction protein beta 3)
- CUL7 (cullin 7)
- PLAC1 (placenta associated 1)
- PPARG (peroxisome proliferator activated receptor gamma)
- RPS6 (ribosomal protein S6)
- ETNK2 (ethanolamine kinase 2)
- HSP90AB1 (heat shock protein 90 alpha family class B member 1)
- LHX3 (LIM homeobox 3)
- ALKBH1 (alkB homolog 1, histone H2A dioxygenase)
- DCN (decorin)
- PTK2 (protein tyrosine kinase 2)
- ADA (adenosine deaminase)
- ETV2 (ETS variant transcription factor 2)
